microRNA set: BIVM
Species: Homo sapiens
Database: miEAA, NPInter mature

microRNAs (31):
- hsa-miR-1299
- hsa-miR-132-3p
- hsa-miR-143-3p
- hsa-miR-182-3p
- hsa-miR-193b-3p
- hsa-miR-200b-3p
- hsa-miR-200c-3p
- hsa-miR-212-5p
- hsa-miR-29a-3p
- hsa-miR-3115
- hsa-miR-320b
- hsa-miR-320c
- hsa-miR-320d
- hsa-miR-324-3p
- hsa-miR-361-3p
- hsa-miR-374b-3p
- hsa-miR-377-3p
- hsa-miR-379-3p
- hsa-miR-4261
- hsa-miR-429
- hsa-miR-4429
- hsa-miR-4770
- hsa-miR-483-3p
- hsa-miR-488-3p
- hsa-miR-526b-3p
- hsa-miR-603
- hsa-miR-6088
- hsa-miR-627-5p
- hsa-miR-758-3p
- hsa-miR-888-3p
- hsa-miR-924
